Organism: Mus musculus
Source: Alliance of Genome Resources disease annotations
Evidence codes: IEA electronic annotation; TAS traceable author statement

Associated genes (1):
- Dnah11 (dynein, axonemal, heavy chain 11): implicated, TAS (Dnah11<b2b2349Clo>); TAS (Dnah11<b2b1289Clo>); TAS (Dnah11<iv>); 5 more | implicated via orthology, IEA based on DNAH11 (Hsa)

Disease: primary ciliary dyskinesia 7
A primary ciliary dyskinesia that is characterized by autosomal recessive inheritance with chronic respiratory infections, chronic sinusitis, recurrent bronchitis, and pneumonia beginning in infancy or early childhood and has material basis in mutation in the DNAH11 gene on chromosome 7p21.
Identifier: DOID:0110605
Synonyms: CILD7; DNAH11-RELATED CONDITION; primary ciliary dyskinesia 7 with or without situs inversus
Parent terms: is a primary ciliary dyskinesia
